Organism: Saccharomyces cerevisiae S288C
Source: Gene Ontology annotations
Aspect: cellular component
Evidence codes: IBA biological aspect of ancestor

Genes annotated directly (1):
- RPG1: part of, IBA

GO term: eukaryotic translation initiation factor 3 complex, eIF3e
An eukaryotic translation initiation factor 3 complex that contains the PCI-domain protein eIF3e.
Identifier: GO:0071540
Synonyms: eIF3e-containing eukaryotic translation initiation factor 3 complex
Parent terms: is a eukaryotic translation initiation factor 3 complex
